Organism: Homo sapiens
Source: Enrichr library DisGeNET
Set type: genes associated with a disease
Resource: https://www.disgenet.org

Genes (28):
- ABCC8 (ATP binding cassette subfamily C member 8)
- AKT2 (AKT serine/threonine kinase 2)
- ALDH7A1 (aldehyde dehydrogenase 7 family member A1)
- CDKN1C (cyclin dependent kinase inhibitor 1C)
- CYP11A1 (cytochrome P450 family 11 subfamily A member 1)
- DBH (dopamine beta-hydroxylase)
- GALC (galactosylceramidase)
- GCK (glucokinase)
- GYS2 (glycogen synthase 2)
- H19 (H19 imprinted maternally expressed transcript)
- H19-ICR
- HADH (hydroxyacyl-CoA dehydrogenase)
- HNF1A (HNF1 homeobox A)
- HNF4A (hepatocyte nuclear factor 4 alpha)
- HSD3B2 (hydroxy-delta-5-steroid dehydrogenase, 3 beta- and steroid delta-isomerase 2)
- IGF2 (insulin like growth factor 2)
- INPPL1 (inositol polyphosphate phosphatase like 1)
- KCNJ11 (potassium inwardly rectifying channel subfamily J member 11)
- KCNQ1 (potassium voltage-gated channel subfamily Q member 1)
- KCNQ1OT1 (KCNQ1 opposite strand/antisense transcript 1)
- KDM6A (lysine demethylase 6A)
- NSD1 (nuclear receptor binding SET domain protein 1)
- POMC (proopiomelanocortin)
- PRKAG2 (protein kinase AMP-activated non-catalytic subunit gamma 2)
- PROP1 (PROP paired-like homeobox 1)
- TBX19 (T-box transcription factor 19)
- TCF7 (transcription factor 7)
- UCP2 (uncoupling protein 2)

Gene set: Neonatal hypoglycemia
